# adult central complex

Organism: Drosophila melanogaster
Source: Alliance of Genome Resources curated wild-type expression

A midline crossing complex of the synaptic neuropil domains of the adult brain: the ellipsoid body, the fan-shaped body, the three paired noduli, the asymmetrical bodies and the protocerebral bridge. It is closely associated with another paired synaptic neuropil domain, the lateral complex. It lies in the middle of the brain between the pedunculi of the mushroom bodies and is bounded ventrally by the esophagus, dorsally by the pars intercerebralis and laterally by the antenno-glomerular tracts.

Genes expressed here (63):
- hth (homothorax): (adult stage, in situ reporter)
- L (Lobe): (adult stage, in situ reporter)
- ChAT (Choline acetyltransferase): (adult stage, in situ reporter) PMID:1374460
- nsl1 (non-specific lethal 1): (adult stage, in situ reporter)
- repo (reversed polarity): (adult stage, in situ reporter)
- TyrRII (Tyramine receptor II): (adult stage, in situ reporter) PMID:25743690
- Delta (delta): (adult stage, in situ reporter)
- blot (bloated tubules): (adult stage, in situ reporter)
- wal (walrus): (adult stage, in situ reporter)
- l(2)00297 (lethal (2) 00297): (adult stage, in situ reporter)
- pros (prospero): (adult stage, in situ reporter)
- spi (spitz): (adult stage, in situ reporter)
- acj6 (abnormal chemosensory jump 6): (adult stage, immunohistochemistry) PMID:10804181
- Rdl (Resistant to dieldrin): (adult stage, immunohistochemistry) PMID:18093529
- Slob (Slowpoke binding protein): (adult stage, in situ reporter) PMID:24133277
- Tbh (Tyramine beta hydroxylase): (adult stage, immunohistochemistry) PMID:19160504
- Cam (Calmodulin): (adult stage, in situ reporter)
- 14-3-3zeta (14-3-3zeta): (adult stage, in situ reporter)
- gce (germ cell-expressed bHLH-PAS): (adult stage, in situ reporter) PMID:28522854
- l(2)02321 (lethal (2) 02321): (adult stage, in situ reporter)
- msn (misshapen): (adult stage, in situ reporter)
- dmGlut (Dietary and metabolic glutamate transporter): (adult stage, in situ reporter)
- nonA (no on or off transient A): (adult stage, immunohistochemistry) PMID:1740687
- l(2)08492: (adult stage, in situ reporter)
- Dll (Distal-less): (adult stage, in situ reporter)
- arm (armadillo): (adult stage, immunohistochemistry) PMID:24035392
- Tdc2 (Tyrosine decarboxylase 2): (adult stage, in situ reporter) PMID:23103875
- Fer1HCH (Ferritin 1 heavy chain homologue): (adult stage, in situ reporter)
- gish (gilgamesh): (adult stage, immunohistochemistry) PMID:20826312
- l(3)03076 (lethal (3) 03076): (adult stage, in situ reporter)
- scra (scraps): (adult stage, in situ reporter)
- l(2)03105: (adult stage, in situ reporter)
- klu (klumpfuss): (adult stage, in situ reporter)
- ich (ichor): (adult stage, in situ reporter)
- Ca-alpha1T (Ca[2+]-channel protein alpha[[1]] subunit T): (adult stage, in situ reporter) PMID:26647714
- Dop1R1 (Dopamine 1-like receptor 1): (adult stage, in situ reporter) PMID:20376353
- l(2)00629: (adult stage, in situ reporter)
- l(3)07615: (adult stage, in situ reporter)
- Tk (Tachykinin): (adult stage, immunohistochemistry) PMID:20543124
- l(3)06240: (adult stage, in situ reporter)
- Gsc (Goosecoid): (adult stage, in situ reporter)
- per (period): (adult stage, in situ reporter)
- l(3)09070: (adult stage, in situ reporter)
- VGlut (Vesicular glutamate transporter): (adult stage, immunohistochemistry) PMID:18302156
- mod(mdg4) (modifier of mdg4): (adult stage, in situ reporter)
- dally (division abnormally delayed): (adult stage, in situ reporter)
- kis (kismet): (adult stage, in situ reporter)
- mGluR (metabotropic Glutamate Receptor): (adult stage, immunohistochemistry) PMID:11536189
- Drep2 (DNA fragmentation factor-related protein 2): (adult stage, immunohistochemistry) PMID:25392983
- LIMK1 (LIM domain kinase 1): (adult stage, immunohistochemistry)
- l(2)10481: (adult stage, in situ reporter)
- Dh31-R (Diuretic hormone 31 Receptor): (adult stage, in situ reporter) PMID:25455031
- drl (derailed): (adult stage, in situ reporter) PMID:9858681
- corto (corto): (adult stage, in situ reporter)
- RhoGAP18B (Rho GTPase activating protein at 18B): (adult stage, in situ reporter) PMID:17018286
- NAT1 (NAT1): (adult stage, in situ reporter)
- Syx1A (Syntaxin 1A): (adult stage, in situ reporter)
- Ptp10D (Protein tyrosine phosphatase 10D): (adult stage, immunohistochemistry) PMID:17442824
- l(3)08126: (adult stage, in situ reporter)
- Rac1 (Rac1): (adult stage, immunohistochemistry) PMID:20178749
- Hrb27C (Heterogeneous nuclear ribonucleoprotein at 27C): (adult stage, in situ reporter)
- homer (homer): (adult stage, immunohistochemistry) PMID:17460067
- eEF1alpha1 (eukaryotic translation elongation factor 1 alpha 1): (adult stage, in situ reporter)

Further genes annotated to more specific terms (150):
Rab19 VGAT Rab3 Rab1 RabX4 mir-let7 Pdfr sNPF-R dysc Rab5 Optix PyK ccb Mi-2 Rab39 Nmdar1 Hmgcr CG6983 fax scb na 5-HT1A Gfrl SLC5A11 scrib
14-3-3epsilon CaMKII Rab11 FMRFa Vha55 Fas2 Rab21 ple smid RabX1 srl dimm Oct-TyrR Sema1a Rab23 bsk Nrx-IV SIFa Pdcd4 2mit Rab35 Pax Rab26 orb2 rsh
Gdi Rab8 FoxP Pde11 kuz Tm1 drk ey Rab18 CG1648 5-HT7 lncRNA:let7C Alk Rab2 Gad1 Mef2 Rab7 5-HT2A TkR99D Rab4 Alp4 bun IA-2 scny Inx7
prt cno lilli kcc ITP Rab10 TrpA1 Pits CG32066 Swip-1 DCP2 dlg1 Dh44 NaCP60E 5-HT1B trio Nep2 Dh31 Npl4 Lac Proc RabX6 TBPH Hsp110 Lamp1
Trpgamma vimar robo1 PpD3 Gprk2 PMCA Rab14 PlexA aop CtsF cry pdm3 Mip cas inc fz2 AstA for dnc smash Fas3 AstA-R1 dlp Bsg pain
sgg Rab30 Lkr stai Hn sNPF cv-c Flo2 Inx6 SLC22A hec Sytbeta ort Met Vmat Ets96B NPF CG1640 Rab6 timeout Nf1 TER94 GABA-B-R2 Cyp6a17 HisCl1

Identifier: FBbt:00003632
Synonyms: adult central body complex; CX
Parent terms: is a synaptic neuropil block; part of adult cerebrum; part of adult protocerebrum
Child terms with annotated genes: protocerebral bridge (27); nodulus (22); central body (158); asymmetrical body (2)
